MP_ABNORMAL_GERM_CELL_PHYSIOLOGY
Mus musculus, MSigDB 2026.2.Mm, Mammalian Phenotype Ontology

any functional anomaly of the germ cell, that is, any of the reproductive (generative) cells of a multicellular organism, whether they are undifferentiated or fully differentiated

Exact source: MP:0020363

Members (253):
Rbmxl2, Mir202, Ehd4, Trim41, 4930447C04Rik, Kif18a, Cdk5rap2, Prdm1, Mcm9, Ccdc181, Actl7b, Kitl, Aspm, Alkbh5, Nxf2, Tsn, Phf13, Pld6, Bend2, Slx4, Hormad1, Sirt1, Bmp8b, Hadh, Boll,
Tdrd7, Fancb, Ddx25, Spink2, Pick1, Rad21l, Lhx9, Gtf2a1, Brdt, Golga3, Pramel13, Spast, Tasp1, Spidr, Lhcgr, Rpl39l, Kpna6, Scml2, Nfe2l2, Mael, Ankrd31, Csnk2a2, Dmrtb1, Dynlt2a1, Prdx4,
Rnf216, Ehd1, Msh5, Setx, Tet1, Cep70, Cyp26b1, Axdnd1, Tent5d, Lhb, Cpeb1, Hspa4, Psme4, Foxc1, Figla, Rpl10l, Tsc22d3, Arsa, Fanci, Zdhhc19, Cxcr4, Ssh2, Kdm4d, Endog, Ranbp9,
Meiosin, Gtsf1, Mcm8, Tdrd6, Fancl, Pot1b, H3f4, Orai1, Xkr8, Tdrd9, Bax, Terb1, Septin12, Meioc, Sun3, Mad2l2, Tert, Stx2, Bmp8a, Cxcl12, Gpat2, Hoxa11, Pum1, Spout1, Hmga2,
Rbm5, Atat1, Brme1, Guf1, Papolb, Tdrd1, Lgals3, Lancl1, Cul4a, Ccna1, Osbp2, Ythdc2, Adrm1, Hspbp1, Rhox13, Cep250, Hsf5, Zfp148, Brip1, Tesmin, Tcfl5, Dkkl1, Wfdc15a, Terc, Cep131,
Faap100, M1ap, Adra1b, Rad51ap2, Hipk4, Sycp2, Safb, Bcl2l2, Ppp2r1b, Ccin, Tsks, Syce1, Kdm3a, Exd1, Mycbpap, Nkapl, Prr19, Mtmr14, Nr1h3, Spo11, Tdrd5, Cd59b, Tas1r1, Fancm, Bcl6,
Morc2b, Meiob, Kctd19, Zfp296, 1700028K03Rik, Hormad2, Zbtb16, Plekha5, Terb2, Pea15a, Wnt5a, Cdkn2d, Zfp628, Fbxo24, Zfp541, Brd7, Slc25a31, Vps13b, Morn2, Btbd18, Thumpd1, Eif2s2, Fasl, Spata22, Tex19.1,
Ddx4, Bmi1, Hip1, Gm38999, Zmym3, Rara, Mybl1, Ctcfl, Tbpl1, Dmrtc2, Lrriq1, Dcaf17, Galnt3, Cfap65, Fbxo47, Cnot7, Elmo1, Pold3, Shoc1, Exo1, Mcph1, Ar, Gal3st1, Limk2, Rest,
Sox30, Dennd1a, Ndufa13, Ahr, Cry1, Smc1b, Ago4, Pramel1, Ybx2, Cit, Vasn, Larp7, Tent5c, Bmyc, Tssk3, Foxa3, Spag16, Tmc7, Zc3hc1, Mov10l1, Hsf2, Ror2, Ube2b, 1700102P08Rik, Far1,
Piwil2, Rfx2, Topaz1, Etv5, Dnmt3c, Shcbp1l, Eif4g3, Tmprss12, Meig1, Swsap1, Insl6, Fanca, Cyp19a1, Pin1, Trp53, Kpna7, Ranbp1, Stag3, Chtf18, Egr4, Fbxo43, Bsg, Tspyl5, Kit, Hsp90aa1,
Ccdc34, Ptp4a2, Tppp2
